# TG(20:4(5Z,8Z,11Z,14Z)/18:1(11Z)/20:4(5Z,8Z,11Z,14Z))[iso3]

Organism: Homo sapiens
Source: Harmonizome dataset HMDB Metabolites of Enzymes
Set type: metabolite
Association: protein-metabolite associations by manual literature curation
Measurement: association by literature curation

Genes (26):
DGAT2 LIPF LIPC MOGAT1 PNPLA4 MGLL PNLIPRP2 CEL APOC2 PLB1 GPAT3 PLIN4 MOGAT2 MOGAT3 CES1 LIPE MTTP PNPLA3 DGAT1 PNLIPRP1 PNLIP LPL PNLIPRP3 P4HB PNPLA2
LIPG

Link: http://www.hmdb.ca/metabolites/HMDB10522
